NAD metabolism
Homo sapiens, Harmonizome dataset WikiPathways Pathways 2024

Link: https://www.wikipathways.org/pathways/WP3644.html
Set type: pathway
Association: protein-pathway associations from curated pathways
Measurement: association by literature curation

Genes (16):
- NMNAT3 (nicotinamide nucleotide adenylyltransferase 3)
- SIRT3 (sirtuin 3)
- NMNAT1 (nicotinamide nucleotide adenylyltransferase 1)
- NAMPT (nicotinamide phosphoribosyltransferase)
- SIRT7 (sirtuin 7)
- SIRT1 (sirtuin 1)
- SIRT5 (sirtuin 5)
- NT5E (5'-nucleotidase ecto)
- NMNAT2 (nicotinamide nucleotide adenylyltransferase 2)
- SIRT6 (sirtuin 6)
- NADK (NAD kinase)
- CD38 (CD38 molecule)
- PARP1 (poly(ADP-ribose) polymerase 1)
- SIRT2 (sirtuin 2)
- SIRT4 (sirtuin 4)
- NRK (Nik related kinase)
